Compound: ACECAINIDE
Species: Homo sapiens
Database: Probes & Drugs

Targets (12):
- CHRM1 (cholinergic receptor muscarinic 1): biochemical pActivity 5.2
- SLC22A2 (solute carrier family 22 member 2): cellular pActivity 5.3
- SLC22A1 (solute carrier family 22 member 1): cellular pActivity 5.06
- POLB (DNA polymerase beta): biochemical pActivity 4.5
- ALDH1A1 (aldehyde dehydrogenase 1 family member A1): biochemical pActivity 4.4
- THRB (thyroid hormone receptor beta): biochemical pActivity 4.6
- NFKB1 (nuclear factor kappa B subunit 1): biochemical pActivity 5.3
- SMN1 (survival of motor neuron 1, telomeric): biochemical pActivity 4.45
- SCN5A (sodium voltage-gated channel alpha subunit 5): blocker
- BLM (BLM RecQ like helicase): biochemical pActivity 8.55
- CYP3A4 (cytochrome P450 family 3 subfamily A member 4): biochemical pActivity 6.9
- KCNH2 (potassium voltage-gated channel subfamily H member 2): biochemical pActivity 4.0
